GO0052033 pathogen associated molecular pattern dependent induction by symbiont of host innate immune response
Mus musculus, miEAA, miRWalk GO mature

microRNAs (4):
mmu-let-7e-5p, mmu-miR-124-3p, mmu-let-7e, mmu-miR-425-5p
